Auditory neuropathy-optic atrophy syndrome ORPHA:542585
Homo sapiens, Enrichr library Orphanet Augmented 2021

Set type: genes associated with a disease
Resource: http://www.orphadata.org/

Genes (101):
- ZNHIT2 (zinc finger HIT-type containing 2)
- PHB1 (prohibitin 1)
- CCDC86 (coiled-coil domain containing 86)
- VARS1 (valyl-tRNA synthetase 1)
- HSPBP1 (HSPA (Hsp70) binding protein 1)
- PRMT1 (protein arginine methyltransferase 1)
- H2AX (H2A.X variant histone)
- TRIM28 (tripartite motif containing 28)
- GFER (growth factor, augmenter of liver regeneration)
- ADRM1 (ADRM1 26S proteasome ubiquitin receptor)
- LSM4 (LSM4 homolog, U6 small nuclear RNA and mRNA degradation associated)
- CCT7 (chaperonin containing TCP1 subunit 7)
- NOC4L (nucleolar complex associated 4 homolog)
- MRPL12 (mitochondrial ribosomal protein L12)
- HGH1 (HGH1 cochaperone)
- STRA13
- LONP1 (lon peptidase 1, mitochondrial)
- CDCA5 (cell division cycle associated 5)
- POLD1 (DNA polymerase delta 1, catalytic subunit)
- SLC25A10 (solute carrier family 25 member 10)
- NME2 (NME/NM23 nucleoside diphosphate kinase 2)
- NOC2L (NOC2 like nucleolar associated transcriptional repressor)
- FDXR (ferredoxin reductase)
- RUVBL2 (RuvB like AAA ATPase 2)
- MRPL28 (mitochondrial ribosomal protein L28)
- FBXW9 (F-box and WD repeat domain containing 9)
- BCL2L12 (BCL2 like 12)
- SLC4A2 (solute carrier family 4 member 2)
- TRAF7 (TNF receptor associated factor 7)
- MRM1 (mitochondrial rRNA methyltransferase 1)
- TEDC2 (tubulin epsilon and delta complex 2)
- TUBG1 (tubulin gamma 1)
- SLC33A2 (solute carrier family 33 member 2)
- MCAT (malonyl-CoA-acyl carrier protein transacylase)
- POP7 (POP7 ribonuclease P/MRP subunit)
- EIF5A (eukaryotic translation initiation factor 5A)
- SHMT2 (serine hydroxymethyltransferase 2)
- PPP1R14B (protein phosphatase 1 regulatory inhibitor subunit 14B)
- LRRC45 (leucine rich repeat containing 45)
- SAC3D1 (SAC3 domain containing 1)
- NCLN (nicalin)
- TK1 (thymidine kinase 1)
- THOP1 (thimet oligopeptidase 1)
- SNAPC2 (small nuclear RNA activating complex polypeptide 2)
- TMEM161A (transmembrane protein 161A)
- BAX (BCL2 associated X, apoptosis regulator)
- SARS2 (seryl-tRNA synthetase 2, mitochondrial)
- DOHH (deoxyhypusine hydroxylase)
- TARBP2 (TARBP2 subunit of RISC loading complex)
- SLC25A1 (solute carrier family 25 member 1)
- SLC52A2 (solute carrier family 52 member 2)
- MRPL38 (mitochondrial ribosomal protein L38)
- TUFM (Tu translation elongation factor, mitochondrial)
- TTLL12 (tubulin tyrosine ligase like 12)
- LMNB2 (lamin B2)
- NPM3 (nucleophosmin/nucleoplasmin 3)
- BOP1 (BOP1 ribosomal biogenesis factor)
- PYCR1 (pyrroline-5-carboxylate reductase 1)
- POC1A (POC1 centriolar protein A)
- APEH (acylaminoacyl-peptide hydrolase)
- MRPL4 (mitochondrial ribosomal protein L4)
- NAT14 (N-acetyltransferase 14 (putative))
- CDC20 (cell division cycle 20)
- NTHL1 (nth like DNA glycosylase 1)
- IPO4 (importin 4)
- GPS1 (G protein pathway suppressor 1)
- DYNC2I2 (dynein 2 intermediate chain 2)
- RPUSD1 (RNA pseudouridine synthase domain containing 1)
- ISOC2 (isochorismatase domain containing 2)
- ZNF593 (zinc finger protein 593)
- PKMYT1 (protein kinase, membrane associated tyrosine/threonine 1)
- RHBDD3 (rhomboid domain containing 3)
- TBL3 (transducin beta like 3)
- AP1S1 (adaptor related protein complex 1 subunit sigma 1)
- C19orf48P (chromosome 19 open reading frame 48, pseudogene)
- ATAD3A (ATPase family AAA domain containing 3A)
- ARMC6 (armadillo repeat containing 6)
- MRPS34 (mitochondrial ribosomal protein S34)
- STOML2 (stomatin like 2)
- PES1 (pescadillo ribosomal biogenesis factor 1)
- AHCY (adenosylhomocysteinase)
- RBM42 (RNA binding motif protein 42)
- PPM1G (protein phosphatase, Mg2+/Mn2+ dependent 1G)
- YIF1A (Yip1 interacting factor homolog A, membrane trafficking protein)
- FKBPL (FKBP prolyl isomerase like)
- CCDC51 (coiled-coil domain containing 51)
- DDX54 (DEAD-box helicase 54)
- SLX9 (SLX9 ribosome biogenesis factor)
- WDR18 (WD repeat domain 18)
- RECQL4 (RecQ like helicase 4)
- PUSL1 (pseudouridine synthase like 1)
- NUDT8 (nudix hydrolase 8)
- CCDC137 (coiled-coil domain containing 137)
- PSMD3 (proteasome 26S subunit, non-ATPase 3)
- PTBP1 (polypyrimidine tract binding protein 1)
- CTU2 (cytosolic thiouridylase subunit 2)
- POLD2 (DNA polymerase delta 2, accessory subunit)
- RRP9 (ribosomal RNA processing 9, U3 small nucleolar RNA binding protein)
- SAE1 (SUMO1 activating enzyme subunit 1)
- MRPS2 (mitochondrial ribosomal protein S2)
- DPP3 (dipeptidyl peptidase 3)
